# NPAS4 (neuronal PAS domain protein 4)

Organism: Homo sapiens
Source: ChEA3 tissue library, pancreas
Content: genes co-expressed with the factor in samples of this tissue

Co-expressed genes (300):
BTG2, ARX, KCNH6, CDKN1C, AC023274.6, EGR4, LY6H, GFRA3, NR4A3, EOLA1, FTCD, PROC, CASKIN1, WSB1, ATF3, PABPC5, NDNF, PPP2R3B, LRCH2, TFAP2B, MPPED1, PNMA3, SEZ6L, FGF11, CARTPT,
NPHS2, CHGA, F7, IRX1, PHF21B, VWA5B2, KCNT2, ST6GALNAC5, CELSR3, RPRM, NR4A1, FOSB, HS3ST4, JUN, RDH12, NPW, PBXIP1, IRX2, DEFA6, SOX1, EGR3, EGR1, KDM6B, CSN1S1, SERPINF2,
C2CD4C, FEV, PPP1R2P4, KCNH8, MAST1, JPH3, BRINP2, NEUROD4, FGFBP3, ZDBF2, NHLH1, CAMKV, TLCD3B, CRB2, PANX3, GPR50, WNT6, RGPD5, SLC34A3, RNF224, LCN9, CXXC4, DNAI1, NPHS1, TMEM190,
C17orf107, PRLHR, F10, RAP1GAP2, NEURL1, POU3F4, CALY, MYEF2, KIF19, CELSR2, IRF2BP2, UNCX, NACAD, SPTSSB, HES5, BRSK2, EGR2, XKR7, TDRP, CCDC162P, DOP1B, BNIP3, KCTD12, ATCAY, BHLHE23,
ATP1B2, RFX4, DENND2A, ZNF516, IGSF10, ZNF548, FOXA2, HPN, GCH1, TMEM121B, CAMK2N1, PPP1R3B, PHLDB3, PFKFB4, TMEM63C, AMPH, RTN4RL2, AQP10, BTG1, ITIH1, GTF2IP1, LMX1B, BSN, PDXDC1, RCOR2,
HES1, RYR1, VSTM2L, ADORA2A, SLC6A5, KIF1A, ZSCAN18, CBARP, CACNA1I, PAX3, FAM171A2, POU3F2, DDC, FAR2P1, WBP1LP10, GIPR, SPTBN4, SERPINA10, TMEM130, DSCAML1, TTLL6, MLXIPL, PLD3, PELI3, COQ10A,
ELL2, SLC8A2, RP11-40A7.2, TMEM145, OCA2, RFX3, RP11-656G20.1, SSTR2, DSP, FAM181A, CERS1, NCAN, GSX2, BNIPL, POU3F3, BTAF1, PPP6R2P1, OR5M10, ERP29, RASA4CP, MSI1, TENT5A, RIMBP2, NKAIN1, CELF3,
HES6, PTCHD3P3, UNC13B, SDK2, SCN3B, CRELD1, IL17A, CACNB2, PTPRN2, INSM1, DMXL2, NPAS3, ARID3A, RPS6KA6, DPP10, BTBD3, EFNB3, NEUROD1, MYT1, NDRG4, TPH1, DCX, SCRT2, MAPK13, SLC26A11,
GSE1, FOXP4, ELAVL2, AC138647.1, TRIM67, TMEM178A, NRXN3, DNALI1, CNNM2, ICA1L, GNAO1, BRSK1, AP3B2, FAR2P4, SEMA5B, ADGRA1, DDIT3, SOX3, FAM219A, NR4A2, MCOLN3, AC004006.2, PRKAB2, CBFA2T2, PTGER3,
CNGA3, NKX2-2, TMEM164, IGDCC3, PDE6B, DDX25, MAPK4, A1CF, PPP1R3E, OR4F2P, ARVCF, SLC19A2, MTERF2, MEIS3, PROX1, OVGP1, PPP4R4, CLCN6, S1PR2, GPRIN3, DLG4, ZSCAN12P1, GDAP1L1, MAGEA2, LRRC4B,
RP11-382A20.3, SLIT1, RGS17, USP9X, VANGL2, ABCA5, ARFGEF3, ECHDC3, PTH1R, CBFA2T3, TCP11X1, AC026369.1, ILDR2, IRX2-DT, OTUD7A, AMPD3, RIC3, LLGL1, MARCHF6, SLC18A2, SLC6A4, TIMM10B, FAM53C, GOLGA3, GH1,
NHLRC2, IER2, RASA4, SAT2, NCAM1, IRF2BPL, ERN1, DTNA, HECTD4, GALNT13, CDY1, SETD5, ZFR2, NYAP1, SLC38A3, PLPPR1, DUSP8, HSPA2, ZNF154, RP11-478C6.1, TMEM74B, SRSF12, KLF2P4, SULT4A1, C1orf210
